Set: determination of left/right asymmetry in nervous system (GO:0035545)
Species: Caenorhabditis elegans
Database: WormEnrichr library Coexpression Predicted GO Biological Process 2018
Set type: genes predicted for the term from their co-expression with genes already linked to it

Genes (199):
atgp-1, pde-1, feh-1, syg-2, sad-1, cpna-5, asd-2, slt-1, F21D12.3, hlb-1, spc-1, mapk-15, lin-14, jnk-1, unc-115, nhr-3, unc-86, egl-44, nab-1, F47G4.4, svh-5, jph-1, unc-13, unc-104, myrf-2,
acy-3, Y67D8C.9, uig-1, stn-1, gldi-7, tom-1, dsh-1, madd-2, tag-180, cdk-14, egl-19, unc-2, unc-6, apa-2, tax-6, tbc-16, egl-15, rpm-1, gid-2, rbf-1, dop-5, unc-49, cca-1, apl-1, aat-3,
nlg-1, cka-2, cfi-1, ajm-1, F10E7.9, plx-2, unc-53, pdfr-1, grdn-1, daf-3, F43B10.1, gpa-7, dyn-1, unc-18, zag-1, jmjd-3.1, unc-68, ttx-1, aex-3, syd-1, ceh-6, mig-10, shn-1, ncx-4, toca-1,
unc-31, bug-1, pde-4, pros-1, sma-9, acy-1, kin-29, cmk-1, hif-1, gar-2, tmc-1, egl-30, dre-1, unc-16, gpb-1, marc-5, egl-2, syd-2, C24A8.6, unc-3, unc-10, lin-59, gcy-22, ptl-1, unc-44,
unc-112, ceh-48, unc-70, unc-82, jac-1, unc-43, ptp-3, camt-1, rgs-1, tpa-1, cdka-1, lrch-1, gpcp-1, ldb-1, ast-1, ikb-1, unc-73, ZC190.4, frm-3, zoo-1, daf-5, slo-1, alg-1, pac-1, kin-2,
dep-1, fmi-1, unc-36, sup-12, che-3, exc-5, unc-51, ddr-1, unc-5, unc-79, unc-103, gbb-1, aat-5, unc-9, unc-7, lad-2, unc-77, twk-17, che-12, zfh-2, sem-4, olrn-1, ckk-1, unc-58, kpc-1,
lgc-39, dlk-1, sol-1, abts-3, unc-14, unc-83, hlh-30, snf-1, deb-1, M03C11.1, hda-4, zfp-1, unc-41, exc-7, magi-1, dyc-1, gap-2, ubc-17, nca-2, clip-1, efn-2, gar-3, pag-3, ckr-2, dlg-1,
soc-2, klc-2, lin-17, dys-1, ccb-1, lin-2, rrc-1, unc-64, sax-3, che-2, syg-1, egl-8, B0198.3, trk-1, sup-37, dgk-1, unc-80, egl-10, plc-1, daf-19, snf-11, vab-3, madd-4, qui-1
